# LGH-447

Organism: Homo sapiens
Source: Probes & Drugs

Targets (7):
- GSK3B (glycogen synthase kinase 3 beta): biochemical pActivity 5.89
- KCNH2 (potassium voltage-gated channel subfamily H member 2): biochemical pActivity 4.92
- PIM1 (Pim-1 proto-oncogene, serine/threonine kinase): inhibitor; biochemical pActivity 11.22; cellular pActivity 5.7
- PIM2 (Pim-2 proto-oncogene, serine/threonine kinase): inhibitor, modulator; biochemical pActivity 10.74; cellular pActivity 5.7
- PIM3 (Pim-3 proto-oncogene, serine/threonine kinase): inhibitor; biochemical pActivity 11.05; cellular pActivity 5.7
- PKN1 (protein kinase N1): biochemical pActivity 5.31
- PRKCQ (protein kinase C theta): biochemical pActivity 5.39
